Organism: Drosophila melanogaster
Source: FlyEnrichr library GO Biological Process 2018
Set type: genes annotated to a Gene Ontology biological process

Genes (140):
14-3-3epsilon, aay, Abi, Abl, acj6, Acsl, ago, Ank2, ap, AP-1sigma, Arpc1, babo, beat-Ia, beat-Ic, ben, betaTub60D, bif, brat, brm, bsk, bur, Cdk5alpha, CG13531, chb, Chi,
chic, CkIIalpha, ckn, comm, CSN5, D, dally, Dg, dlp, dock, Dscam1, E(z), egh, ems, en, ena, Ephrin, eya, Fas1, Fas3, fog, Frl, futsch, fz, gt,
Gtp-bp, gukh, heca, Hem, Hrb27C, Hsc70-4, hts, jeb, Khc, kis, kuz, LanA, lola, Mau2, meigo, Mical, mid, mle, msps, mys, N, Nedd4, NetA, NetB, NiPp1,
not, Nrg, nudE, Pak, pdm3, PlexA, PlexB, pod1, Pp1-87B, Psc, ptc, Ptp10D, Ptp52F, Ptp69D, Rab5, Rab6, Rac1, ras, retn, rho, Rho1, RhoGAP93B, RhoGEF64C, robo1, robo2,
robo3, run, rut, sas, sbb, SCAR, scb, Scm, Sdc, Sec15, Sema1a, seq, sff, Sh, shg, shot, sim, sm, Smox, SoxN, spz5, Src64B, ssh, stan, Tig,
Trim9, trio, ttv, tup, tutl, unc-104, Unc-115a, unc-5, uzip, Vav, velo, WASp, Wnk, Xe7, XNP

Gene list: axonogenesis (GO:0007409)
